negative regulation of microtubule depolymerization
Caenorhabditis elegans, Gene Ontology annotations

Any process that stops, prevents, or reduces the frequency, rate or extent of microtubule depolymerization; prevention of depolymerization of a microtubule can result from binding by 'capping' at the plus end (e.g. by interaction with another cellular protein of structure) or by exposing microtubules to a stabilizing drug such as taxol.

Identifier: GO:0007026
Synonyms: down regulation of microtubule depolymerization; down-regulation of microtubule depolymerization; downregulation of microtubule depolymerization; microtubule stabilization; negative regulation of microtubule disassembly
Parent terms: is a negative regulation of microtubule polymerization or depolymerization; is a regulation of microtubule depolymerization; is a negative regulation of protein depolymerization; is a negative regulation of supramolecular fiber organization
Regulates: negatively regulates microtubule depolymerization
Aspect: biological process
Evidence codes: IBA biological aspect of ancestor; IDA direct assay; IEA electronic annotation; IMP mutant phenotype

Genes annotated directly (6):
- ndc-80 (Kinetochore protein ndc-80): involved in, IMP (occurs in PVD) PMID:42044343
- ptrn-1 (Patronin (microtubule-binding protein) homolog): involved in, IBA
- apr-1 (Adenomatous polyposis coli protein;Adenomatous polyposis coli protein-related protein 1): involved in, IBA
- spc-1 (Spectrin alpha chain): involved in, IEA
- zyg-8 (Serine/threonine-protein kinase zyg-8): involved in, IDA PMID:11702948
- tac-1 (Transforming acid coiled-coil-containing protein 1): involved in, IMP PMID:12956952
